proline-tRNA ligase activity
Gallus gallus, Gene Ontology annotations

Catalysis of the reaction: ATP + L-proline + tRNA(Pro) = AMP + diphosphate + L-prolyl-tRNA(Pro).

Identifier: GO:0004827
Synonyms: prolyl-tRNA synthetase activity
Parent terms: is a aminoacyl-tRNA ligase activity
Aspect: molecular function
Evidence codes: IBA biological aspect of ancestor; IEA electronic annotation

Genes annotated directly (2):
- TTC4 (tetratricopeptide repeat domain 4): enables, IEA; IBA
- EPRS (glutamyl-prolyl-tRNA synthetase): enables, IEA; IBA
